Organism: Saccharomyces cerevisiae
Source: YeastEnrichr library KEGG 2019
Set type: genes taking part in a curated pathway

Genes (25):
- DUG1 (metallodipeptidase)
- ECM38 (gamma-glutamyltransferase)
- GCG1 (gamma-glutamylcyclotransferase)
- GLR1 (glutathione-disulfide reductase GLR1)
- GND1 (phosphogluconate dehydrogenase (decarboxylating) GND1)
- GND2 (phosphogluconate dehydrogenase (decarboxylating) GND2)
- GPX1 (glutathione peroxidase GPX1)
- GPX2 (glutathione peroxidase GPX2)
- GSH1 (glutamate--cysteine ligase)
- GSH2 (glutathione synthase)
- GTT1 (bifunctional glutathione transferase/peroxidase)
- HYR1 (peroxiredoxin HYR1)
- IDP1 (isocitrate dehydrogenase (NADP(+)) IDP1)
- IDP2 (isocitrate dehydrogenase (NADP(+)) IDP2)
- IDP3 (isocitrate dehydrogenase (NADP(+)) IDP3)
- OXP1 (5-oxoprolinase)
- RNR1 (ribonucleotide-diphosphate reductase subunit RNR1)
- RNR2 (ribonucleotide-diphosphate reductase subunit RNR2)
- RNR3 (ribonucleotide-diphosphate reductase subunit RNR3)
- RNR4 (ribonucleotide-diphosphate reductase subunit RNR4)
- SPE1 (ornithine decarboxylase SPE1)
- SPE3 (spermidine synthase)
- SPE4 (spermine synthase)
- URE2 (glutathione peroxidase)
- ZWF1 (glucose-6-phosphate dehydrogenase)

Set: Glutathione metabolism
